Organism: Caenorhabditis elegans
Source: WormBase anatomy annotations

Genes expressed here (4):
- mls-2 (Homeobox protein mls-2): WBPaper00041013 | enriched, WBPaper00061340
- inx-5 (Innexin-5): WBPaper00034741 | enriched, WBPaper00065841
- inx-13 (Innexin): WBPaper00034741
- inx-12 (Innexin-12): WBPaper00034741 | enriched, WBPaper00061340; WBPaper00065841

Genes expressed here: enriched, WBPaper00061340 (257):
abch-1 abcx-1 acs-3 aqp-2 asm-2 atat-2 atn-1 bed-3 blmp-1 bus-18 C01C10.2 C05D9.4 C06E4.2 C07F11.2 C08G9.2 C09F5.1 C09G1.4 C11E4.6 C11H1.7 C11H1.9 C13G3.1 C14A11.9 C14A4.13 C17G1.5 C26B9.2
C29E4.15 C34C12.6 C37E2.2 C38C3.6 C48E7.7 C49C3.15 C49H3.16 ccch-1 cdh-8 ceh-30 che-14 clc-6 clc-7 clc-8 clec-266 clp-10 cnc-10 coel-1 col-105 col-113 col-14 col-154 col-155 col-177 col-186
col-33 col-56 col-68 col-88 col-89 ctg-1 cutl-17 cutl-20 cutl-22 cutl-24 cutl-25 cutl-26 cutl-28 cutl-8 cutl-9 D1046.16 daf-42 dap-1 del-6 dhs-16 dhs-27 dnj-24 dpy-31 E02C12.11 eak-6
egl-18 elf-1 elt-6 F09C6.11 F09C6.12 F10G8.2 F13D11.4 F13G3.7 F13H10.6 F16F9.4 F20G2.3 F21G4.1 F26A1.3 F26A1.8 F26A1.9 F26F12.3 F32D8.3 F33A8.7 F33D4.6 F33G12.6 F34H10.3 F36A2.10 F46C3.2 F48C5.2 F49C5.12
F49E10.4 F49H12.3 F54C8.6 F54D12.2 F55C10.5 F55D12.1 F56B3.2 F57F5.3 F57G12.2 F58E6.11 F59B10.5 F59E11.7 F59F5.7 fbxa-220 fbxb-101 fbxb-74 fbxb-75 fbxo-11.2 fkb-7 fkh-9 flcn-1 flp-15 fmo-4 gfi-2 glam-5
gly-3 gly-6 gpx-5 grd-16 grl-18 gtnt-38 gtnt-51 gur-3 H10E21.5 hgap-2 hhat-1 hhat-2 hil-7 hog-1 hot-4 hot-6 hot-7 hpo-36 hrg-1 hum-2 igcm-1 jud-4 K01A2.5 K01B6.4 K02E10.6
K03H9.3 K08F8.7 kal-1 kcc-2 kup-1 lec-4 lfi-1 lgl-1 lin-48 lpr-3 lpr-4 lpr-5 lpr-6 lron-15 M03F4.6 M110.8 M60.4 mab-31 madf-1 mam-5 mam-8 mapk-15 mboa-1 mbtr-1 mex-3
mfb-1 mua-3 nape-2 nex-3 nhr-11 nhr-183 nhr-23 nhr-49 nhr-62 nssp-35 nssp-91 oac-46 obr-2 otpl-1 pac-1 pat-12 pbo-5 peb-1 perm-5 plx-2 ptr-10 ptr-11 ptr-2 ptr-22 pugs-2
R04B3.1 R05G6.10 R07B1.5 R07B1.6 R08C7.1 R09A8.5 R12C12.5 rabr-1 rhgf-2 rig-4 sdz-38 snf-1 spi-1 spsb-1 srg-23 srlf-31 srx-76 str-148 T01B10.5 T04G9.4 T07F12.1 T08B2.12 T10B5.10 T10C6.7 T13C2.2
T14B4.5 T19C4.5 T19D12.3 T19D12.6 T23B3.2 T24B8.4 ttc-39B tth-1 ugt-58 ugt-59 uig-1 unc-23 unc-83 vab-9 W03G11.4 Y22D7AL.6 Y38H6C.15 Y38H6C.16 Y40A1A.3 Y43F4A.1 Y47D9A.1 Y48G1A.2 Y50E8A.1 Y51H7C.8 Y54G2A.11
ZC412.10 ZC443.1 ZC84.7 ZK546.2 ZK896.5 zmp-5 ztf-30

Genes expressed here: enriched, WBPaper00061340; WBPaper00065841 (41):
dbd-14, vab-3, ceh-43, K12G11.6, cutl-21, clc-2, pqn-83, nhr-91, Y38H6A.5, sox-3, ltd-1, clc-5, lpr-1, lin-26, atf-8, F47D12.6, hsp-43, Y32G9B.1, T01C8.2, R08A2.5, ceh-31, nhr-201, Y57E12AR.1, ZC449.5, lim-7,
sel-7, phlp-2, magu-4, cepr-104.2, strm-1, grh-1, F32A5.4, lgc-27, pugs-4, lact-2, C09F12.2, C01B10.11, ptr-15, F46G11.2, slt-1, F38G1.3

Genes expressed here: enriched, WBPaper00065841 (391):
ttr-28, K09E2.2, T25B9.12, abf-6, nhr-5, F38A6.8, Y73F4A.2, taf-7.1, ttr-43, T28D6.4, crmb-1, gst-21, dhsl-4, H05C05.4, srlf-19, xdh-1, ttr-21, ifbp-1, vem-1, ttr-22, srt-69, T07F10.3, nhr-31, T05A7.7, faah-1,
C34B2.11, lagr-1, mans-2, ncx-9, lact-7, H14N18.4, T21D12.7, W03C9.6, bigr-1, cyk-1, nhr-207, let-653, cest-35.1, nas-25, lir-1, dlg-1, T07D10.10, ugt-55, lbp-5, cyp-33C2, C02H6.1, osta-3, bug-1, gcp-2.3, F22B8.7,
C37C3.12, T25G12.11, C05D12.2, pha-4, F44D12.6, F23F1.6, fipr-2, Y46H3A.4, B0218.5, C01G10.4, ddr-2, gst-5, rab-11.2, srr-1, gst-2, F49C12.7, C17C3.15, srz-44, W04C9.8, cdh-3, K09B3.1, cgt-3, nhr-55, cyp-13A12, fbxa-105,
exc-15, C54G4.4, R10E12.2, hex-5, F23F1.4, C07A9.12, F14F9.8, C25E10.4, fipr-4, T04C12.11, vamp-8, F21A9.1, nhr-120, ttr-18, pitr-3, dhs-15, F14F8.8, R10D12.1, his-8, grl-26, C09B8.8, Y116A8C.29, let-805, T25D10.1, F53E10.1,
fcmt-1, pnp-1, tag-275, ttr-27, Y41C4A.11, T10B5.2, unc-95, str-121, gst-27, T04F3.1, acp-7, ttr-51, F10E9.12, F59E11.2, W05F2.7, best-2, F31D5.2, nhr-63, add-2, pgp-15, nas-13, gad-3, Y73F4A.3, B0334.13, T20B3.1,
F47G9.4, C01G10.5, nadk-1, Y57G7A.1, mocs-1, R05D7.7, ugt-45, C24H12.19, ifc-2, nlp-16, T05A1.5, bus-19, R148.5, spig-1, F09B12.7, lgc-21, srd-5, ttll-5, C04C3.14, pnc-1, nhr-50, Y4C6B.3, ZC116.1, T03F7.7, cyp-13A5,
F13B6.2, pgp-14, C35C5.9, cdc-50.B, cyp-25A3, T08G5.2, F38H4.3, C18B10.6, gst-10, C42D8.1, tep-1, K02D10.8, T05H4.4, T23G5.3, aat-1, gst-35, F56D5.3, aff-1, F12E12.12, T08B1.4, pqn-89, nhr-204, dhs-26, gst-12, lat-2,
F41C3.8, srh-207, tofu-2, C45B11.6, lec-7, scav-5, egl-38, ugt-37, gst-28, best-1, D1086.19, srj-38, C32D5.7, F13B6.1, nhr-202, valv-1, nhr-208, tat-2, ZK792.4, cest-34, ttr-29, W07G4.8, Y69H2.3, fshr-1, gtr-1,
ZK262.2, sru-12, C03G6.17, srlf-35, kin-23, cest-35.2, twk-5, cpg-18, sptl-2, pqn-31, nhr-10, vps-41, txt-8, nhx-9, gpx-3, ZC328.3, ttr-45, dur-1, cest-17, far-7, vha-5, C07E3.3, nhr-53, gda-2, R05A10.3,
T25F10.3, nhr-28, tir-1, R05A10.2, Y65A5A.1, K11G9.5, hsp-16.20, elo-6, F41H10.5, gcp-2.2, C04A2.15, C55A1.6, Y40B10A.9, nstp-2, nhr-107, mfsd-10, snf-3, T02B11.6, nlp-8, lgc-5, nhr-237, tsp-16, C14F11.4, W02A2.9, F31D4.8,
F59B1.8, F56A4.3, ZK863.8, sms-5, F31E3.12, C54E4.4, atln-2, R08F11.4, pros-1, let-23, tsp-3, C05D12.7, hprt-1, C46H11.2, gst-14, kin-33, BE10.4, nta-1, srbc-15, rdy-2, srd-54, hpo-26, ZK563.2, best-24, ttr-31,
Y15E3A.4, W06F12.2, lgc-33, linc-109, nsy-4, spi-2, M03A8.3, gst-31, gst-33, pqn-16, cyp-33E2, dhs-19, T05A7.1, ZC190.4, kin-9, H01G02.1, lron-10, nuc-1, M03E7.2, otpl-5, C08D8.1, soc-1, srh-77, xxxp-1, F20G2.1,
C09B8.4, svh-1, txt-17, Y60A3A.21, cyp-29A2, fmo-5, sru-27, npr-41, cyp-33A1, T16H12.9, R09E12.9, cest-33, cyp-33D3, R10D12.7, F09F9.1, ant-1.2, lrp-1, gst-44, C25E10.5, C55A6.6, Y9D1A.2, spe-10, Y52B11A.8, swt-1, hex-2,
ZK470.14, Y46H3C.7, idpp-15, T21D12.12, nhr-117, gst-32, D1053.3, C48B4.11, ras-1, cyp-33C5, sdz-8, B0564.2, ncx-8, R01H10.4, C18D11.1, B0454.6, gegf-1, T26H2.10, idpp-16, C02B8.12, kcc-3, ncr-1, srh-296, K06A4.7, gst-26,
zipt-2.1, ZK84.1, srlf-3, Y116A8B.4, R10F2.6, F25D1.5, gtl-2, wrt-5, F40H3.3, D1086.18, gon-2, lipl-6, tat-3, glam-1, otpl-7, M88.4, B0222.15, pqn-35, W10C8.6, axl-1, C49G7.10, ZK856.7, B0252.3, ZK669.5, dhs-12,
Y73C8B.1, dao-6, Y113G7B.15, pqn-94, ttr-26, ham-2, nhr-7, W04G5.10, C53B7.3, Y13C8A.4, B0228.9, srlf-12, D2030.12, pha-1, W02F12.2, nhr-206

Structure: CEPsoDL
Cephalic socket
Identifier: WBbt:0004921
Parent terms: is a CEP socket cell; part of anterior ganglion (post); part of cephalic sensillum dorsal left
